microRNA set: 15854907
Species: Mus musculus
Database: miEAA, miRBase Pubmed precursor

microRNAs (5):
- mmu-mir-433
- mmu-mir-434
- mmu-mir-136
- mmu-mir-127
- mmu-mir-431
